positive regulation of protein secretion
Macaca mulatta, Gene Ontology annotations

Any process that activates or increases the frequency, rate or extent of the controlled release of a protein from a cell.

Identifier: GO:0050714
Synonyms: up regulation of protein secretion; up-regulation of protein secretion; upregulation of protein secretion
Parent terms: is a regulation of protein secretion; is a positive regulation of protein transport; is a positive regulation of secretion by cell
Regulates: positively regulates protein secretion
Child terms with annotated genes: positive regulation of insulin secretion (38); positive regulation of Wnt protein secretion (3); positive regulation of adiponectin secretion (1); positive regulation of renin secretion into blood stream (2); positive regulation of matrix metallopeptidase secretion (2)
Aspect: biological process
Evidence codes: IBA biological aspect of ancestor; IEA electronic annotation; ISS sequence or structural similarity

Genes annotated directly (4):
- ANG (angiogenin): involved in, ISS
- IER3IP1 (immediate early response 3 interacting protein 1): involved in, IBA; IEA
- INS (insulin): involved in, IBA
- TGFB2 (transforming growth factor beta 2): involved in, IEA; ISS

Genes annotated directly: involved in, IEA (27):
IL1A, A0A5F7ZAL9, ARF6, MYO18A, DNM1L, ANKRD1, FGB, POFUT4, TREM2, PPIA, EXPH5, MYH10, TGFB1, TGFB3, FGG, APBB3, IGF1, TMED10, FRMD4A, ABCG1, TSPAN6, GOLPH3, CD2AP, GOLPH3L, ADAM9,
CD33, ATP13A2

Further genes annotated to more specific terms (46):
F2RL1, TCF7L2, RAC1, GCK, GHRL, TRPM5, OR51E2, LRRC8A, RBP4, ALDOA, IRS2, PLA2G6, RAPGEF4, GCG, PTPN23, NR1H4, SLC2A2, FFAR1, TLR2, BLK, RPH3AL, RFX6, TMEM181, PDX1, ADCY8,
MCU, ISL1, drb1, WLS, GLUD1, NLGN2, GPER1, NEUROD1, C2CD2L, CACNA2D1, NNAT, TLR4, LOC694289, AACS, TM7SF3, SOX4, CAPN10, LOC114676216, MLXIPL, C1QTNF3, PPP3CB
